Organism: Homo sapiens
Source: miEAA, NPInter mature

microRNAs (17):
hsa-miR-103a-2-5p, hsa-miR-106b-3p, hsa-miR-1226-3p, hsa-miR-135b-3p, hsa-miR-185-3p, hsa-miR-212-3p, hsa-miR-3160-3p, hsa-miR-3169, hsa-miR-331-3p, hsa-miR-4266, hsa-miR-4269, hsa-miR-4308, hsa-miR-485-3p, hsa-miR-615-3p, hsa-miR-626, hsa-miR-650, hsa-miR-658

microRNA set: SALL2
